Organism: Danio rerio
Source: FishEnrichr library Phenotype GeneRIF Predicted zscore
Set type: genes predicted for the term from their co-expression with genes already linked to it

Genes (80):
mdka, irx3a, shhb, greb1, nr2e1, lfng, nkx6-2, ccndx, lmx1ba, cdon, vsx2, neurog1, ascl1b, gbx2, nkx6-1, cdkn1ca, her8a, prdm12b, egf, asic4b, nr2f2, col2a1a, plod1a, cyp26c1, kitb,
her2, chrna6, mgp, atp1b3a, nr2e3, six3b, pitx3, col18a1a, nr2f1a, cyp26b1, egfl6, entpd5a, fgfr3, hmx1, gli2a, rasl11b, olig4, pou3f2b, ntn1b, her12, col9a1b, ewsr1a, tbx2a, isl2a, serpinh1b,
unc119a1, cav3, otpb, rpl36, col4a6, mespbb, sparc, ccn2a, hoxd4a, s1pr1, nes, dla, slit3, smad1, fezf2, sfrp5, boc, ihhb, cdh2, ptmab, ascl1a, tnnt2c, notch3, dld, tph2,
tnnt3a, wnt16, lhx4, cldn5a, en2a

Set: habenula development
